Organism: Mus musculus
Source: miEAA, miRBase Seed family mature

microRNAs (1):
mmu-miR-7666-3p

microRNA set: AUGCAGC
